Phenotype: abnormal lactation
Species: Mus musculus
Database: Mouse Genome Informatics, Mammalian Phenotype annotations of single-gene genotypes
Description: atypical production of milk from the mammary gland
Identifier: MP:0001882
Synonyms: lactation abnormalities; lactation defects
Parent terms: is a abnormal mammary gland physiology
Child terms with annotated genes: abnormal milk ejection (9); lactation failure (16); hypolactation (17); hyperlactation (1)

Genes whose perturbation gives this phenotype (31):
- Afap1 (actin filament associated protein 1): Afap1<tm1.2Ycho>/Afap1<tm1.2Ycho> PMID:25043309
- Btn1a1 (butyrophilin, subfamily 1, member A1): Btn1a1<tm1Ihm>/Btn1a1<tm1Ihm> PMID:15226505; Btn1a1<tm2Ihm>/Btn1a1<tm2Ihm> PMID:15226505
- Cav1 (caveolin 1, caveolae protein): Cav1<tm1Mls>/Cav1<tm1Mls> PMID:12388746
- Cebpb (CCAAT/enhancer binding protein beta): Cebpb<tm1Pfj>/Cebpb<tm1Pfj> PMID:9637691
- Chuk (conserved helix-loop-helix ubiquitous kinase): Chuk<tm2Mka>/Chuk<tm2Mka> PMID:11747812
- Csf1 (colony stimulating factor 1 (macrophage)): Csf1<op>/Csf1<op> PMID:7937762
- Ddr1 (discoidin domain receptor family, member 1): Ddr1<tm1Wfv>/Ddr1<tm1Wfv> PMID:11283268
- Egfr (epidermal growth factor receptor): Egfr<wa2>/Egfr<wa2> PMID:7533293
- Elf5 (E74-like factor 5): Elf5<tm1Mapr>/Elf5<+> PMID:15650748
- G0s2 (G0/G1 switch gene 2): G0s2<tm1(KOMP)Vlcg>/G0s2<tm1(KOMP)Vlcg> PMID:24556704
- Gal (galanin and GMAP prepropeptide): Gal<tm1Wyn>/Gal<tm1Wyn> PMID:9770544
- Ghrhr (growth hormone releasing hormone receptor): Ghrhr<lit>/Ghrhr<lit> PMID:1270792
- Gja1 (gap junction protein, alpha 1): Gja1<M1Jrt>/Gja1<+> PMID:19259389
- Gusb (glucuronidase, beta): Gusb<mps>/Gusb<mps>; Gusb<mps>/Gusb<mps> PMID:2495302
- Hoxc6 (homeobox C6): Hoxc6<tm1Dds>/Hoxc6<tm1Dds> PMID:11002345
- Hr (Hr, lysine demethylase and nuclear receptor corepressor): Hr<rh>/Hr<rh>; Hr<N>/Hr<N> PMID:6863894
- Id2 (inhibitor of DNA binding 2): Id2<tm1Yyk>/Id2<tm1Yyk> PMID:10067894; Id2<tm1Mais>/Id2<tm1Mais> PMID:19217292
- Lepr (leptin receptor): Lepr<tm1Mgmj>/Lepr<tm1Mgmj> PMID:12594516
- Mfge8 (milk fat globule EGF and factor V/VIII domain containing): Mfge8<tm1Osa>/Mfge8<tm1Osa> PMID:16275924
- Mrtfa (myocardin related transcription factor A): Mrtfa<tm1Swm>/Mrtfa<tm1Swm> PMID:16847333; Mrtfa<tm1Eno>/Mrtfa<tm1Eno> PMID:16847332
- Neat1 (nuclear paraspeckle assembly transcript 1 (non-protein coding)): Neat1<tm1.1Shna>/Neat1<tm1.1Shna> PMID:25316907
- Nme1 (NME/NM23 nucleoside diphosphate kinase 1): Nme1<tm1Jyd>/Nme1<tm1Jyd> PMID:12848338
- Oxt (oxytocin): Oxt<tm1Wsy>/Oxt<tm1Wsy> PMID:10026810
- Pgr (progesterone receptor): Pgr<tm2Omc>/Pgr<tm2Omc> PMID:12897242
- Plg (plasminogen): Plg<tm1Jld>/Plg<tm1Jld> PMID:11003846
- Prlr (prolactin receptor): Prlr<tm1Cnp>/Prlr<+> PMID:9009200
- Rxfp1 (relaxin/insulin-like family peptide receptor 1): Rxfp1<tm1Aia>/Rxfp1<tm1Aia> PMID:15256493
- Sprn (shadow of prion protein): Sprn<em1Jvt>/Sprn<em1Jvt> PMID:32317725
- Thrsp (thyroid hormone responsive): Thrsp<tm1Cnm>/Thrsp<tm1Cnm> PMID:15890771
- Timp3 (tissue inhibitor of metalloproteinase 3): Timp3<tm1Rkho>/Timp3<tm1Rkho> PMID:11560952
- Xdh (xanthine dehydrogenase): Xdh<tm1Mrc>/Xdh<+> PMID:12502743

Further genes annotated to more specific terms (34):
- Agap2 (ArfGAP with GTPase domain, ankyrin repeat and PH domain 2)
- Areg (amphiregulin)
- B4galt1 (UDP-Gal:betaGlcNAc beta 1,4- galactosyltransferase, polypeptide 1)
- Bsx (brain specific homeobox)
- Ccnd1 (cyclin D1)
- Csn1s1 (casein alpha s1)
- Csn3 (casein kappa)
- Dgat1 (diacylglycerol O-acyltransferase 1)
- Erbb3 (erb-b2 receptor tyrosine kinase 3)
- Foxb1 (forkhead box B1)
- Gpat4 (glycerol-3-phosphate acyltransferase 4)
- Inhbb (inhibin beta-B)
- Kalrn (kalirin, RhoGEF kinase)
- Mir31 (microRNA 31)
- Mirc19
- Neurl1a (neuralized E3 ubiquitin protein ligase 1A)
- Nos2 (nitric oxide synthase 2, inducible)
- Oas2 (2'-5' oligoadenylate synthetase 2)
- Oxtr (oxytocin receptor)
- Plgrkt (plasminogen receptor, C-terminal lysine transmembrane protein)
- Ptprf (protein tyrosine phosphatase receptor type F)
- Pxmp2 (peroxisomal membrane protein 2)
- Rb1 (RB transcriptional corepressor 1)
- Sirt1 (sirtuin 1)
- Skil (SKI-like proto-oncogene)
- Slc30a2 (solute carrier family 30 (zinc transporter), member 2)
- Slc30a4 (solute carrier family 30 (zinc transporter), member 4)
- Slc6a3 (solute carrier family 6 (neurotransmitter transporter, dopamine), member 3)
- Stat5a (signal transducer and activator of transcription 5A)
- Stat5b (signal transducer and activator of transcription 5B)
- Tnfrsf11a (tumor necrosis factor receptor superfamily, member 11a, NFKB activator)
- Tnfsf11 (tumor necrosis factor (ligand) superfamily, member 11)
- Vgf (VGF nerve growth factor inducible)
- Xiap (X-linked inhibitor of apoptosis)
